negative regulation of collateral sprouting
Xenopus laevis, Gene Ontology annotations

Any process that stops, prevents, or reduces the frequency, rate or extent of collateral sprouting.

Identifier: GO:0048671
Synonyms: down regulation of collateral sprouting; down-regulation of collateral sprouting; downregulation of collateral sprouting
Parent terms: is a negative regulation of cell growth; is a negative regulation of developmental growth; is a regulation of collateral sprouting; is a negative regulation of axonogenesis
Regulates: negatively regulates collateral sprouting
Aspect: biological process
Evidence codes: ISS sequence or structural similarity

Genes annotated directly (1):
- fgf13.L (fibroblast growth factor 13 L homeolog): acts upstream of or within, ISS
